Organism: Homo sapiens
Source: Gene Ontology annotations
Aspect: biological process
Evidence codes: IBA biological aspect of ancestor; IDA direct assay; IEA electronic annotation; ISS sequence or structural similarity; NAS non-traceable author statement; TAS traceable author statement

Genes annotated directly (16):
- AMY1A (amylase alpha 1A): involved in, IDA PMID:12527308
- AMY1B (amylase alpha 1B): involved in, IDA PMID:12527308
- AMY1C (amylase alpha 1C): involved in, IDA PMID:12527308
- FUT3 (fucosyltransferase 3 (Lewis blood group)): involved in, IDA PMID:1740457
- FUT4 (fucosyltransferase 4): involved in, IDA PMID:1740457
- FUT5 (fucosyltransferase 5): involved in, IDA PMID:1740457; IDA PMID:9737988
- GAL3ST3 (galactose-3-O-sulfotransferase 3): involved in, NAS PMID:11323440; NAS PMID:11356829
- GAL3ST4 (galactose-3-O-sulfotransferase 4): involved in, NAS PMID:11333265
- GLA (galactosidase alpha): involved in, IDA PMID:39940; IBA
- MAN1B1 (mannosidase alpha class 1B member 1): involved in, TAS PMID:10409699
- MOGS (mannosyl-oligosaccharide glucosidase): involved in, IEA
- ST6GAL2 (ST6 beta-galactoside alpha-2,6-sialyltransferase 2): involved in, IDA PMID:12235148
- ST8SIA2 (ST8 alpha-N-acetyl-neuraminide alpha-2,8-sialyltransferase 2): involved in, IDA PMID:10766765; IBA
- ST8SIA3 (ST8 alpha-N-acetyl-neuraminide alpha-2,8-sialyltransferase 3): involved in, IDA PMID:10766765; IBA
- ST8SIA4 (ST8 alpha-N-acetyl-neuraminide alpha-2,8-sialyltransferase 4): involved in, IDA PMID:10766765; IBA
- ST8SIA6 (ST8 alpha-N-acetyl-neuraminide alpha-2,8-sialyltransferase 6): involved in, IBA; IEA; ISS PMID:11980897

Genes annotated directly: involved in, IBA (7):
NAGA, ST6GALNAC5, ST8SIA5, ST6GALNAC6, ST6GALNAC4, ST6GALNAC3, ST8SIA1

Further genes annotated to more specific terms (37):
- B3GALNT1 (beta-1,3-N-acetylgalactosaminyltransferase 1 (Globoside blood group))
- B3GALT1 (beta-1,3-galactosyltransferase 1)
- B3GALT2 (beta-1,3-galactosyltransferase 2)
- B3GALT4 (beta-1,3-galactosyltransferase 4)
- B3GALT5 (beta-1,3-galactosyltransferase 5)
- B4GALNT2 (beta-1,4-N-acetyl-galactosaminyltransferase 2 (SID blood group))
- B4GALT1 (beta-1,4-galactosyltransferase 1)
- CTBS (chitobiase)
- FUT1 (fucosyltransferase 1 (H blood group))
- FUT2 (fucosyltransferase 2 (H blood group))
- FUT6 (fucosyltransferase 6)
- FUT7 (fucosyltransferase 7)
- FUT8 (fucosyltransferase 8)
- FUT9 (fucosyltransferase 9)
- GAA (alpha glucosidase)
- GBA3 (glucosylceramidase beta 3 (gene/pseudogene))
- IDUA (alpha-L-iduronidase)
- LALBA (lactalbumin alpha)
- LCT (lactase)
- MAN2B2 (mannosidase alpha class 2B member 2)
- MAN2C1 (mannosidase alpha class 2C member 1)
- MANBA (mannosidase beta)
- MGAM (maltase-glucoamylase)
- MGAM2 (maltase-glucoamylase 2 (putative))
- MGAT2 (alpha-1,6-mannosyl-glycoprotein 2-beta-N-acetylglucosaminyltransferase)
- MPDU1 (mannose-P-dolichol utilization defect 1)
- NEU1 (neuraminidase 1)
- NEU2 (neuraminidase 2)
- NEU3 (neuraminidase 3)
- NEU4 (neuraminidase 4)
- SI (sucrase-isomaltase)
- ST3GAL2 (ST3 beta-galactoside alpha-2,3-sialyltransferase 2)
- ST3GAL3 (ST3 beta-galactoside alpha-2,3-sialyltransferase 3)
- ST3GAL4 (ST3 beta-galactoside alpha-2,3-sialyltransferase 4)
- ST3GAL6 (ST3 beta-galactoside alpha-2,3-sialyltransferase 6)
- ST6GALNAC1 (ST6 N-acetylgalactosaminide alpha-2,6-sialyltransferase 1)
- TREH (trehalase)

GO term: oligosaccharide metabolic process
The chemical reactions and pathways involving oligosaccharides, molecules with between two and (about) 20 monosaccharide residues connected by glycosidic linkages.
Identifier: GO:0009311
Synonyms: oligosaccharide metabolism
Parent terms: is a carbohydrate metabolic process
Child terms with annotated genes: disaccharide metabolic process (9); oligosaccharide biosynthetic process (26); oligosaccharide catabolic process (14)
